fructose 1,6-bisphosphate 1-phosphatase activity
Canis lupus familiaris, Gene Ontology annotations

Catalysis of the reaction: D-fructose 1,6-bisphosphate + H2O = D-fructose 6-phosphate + phosphate.

Identifier: GO:0042132
Parent terms: is a sugar-phosphatase activity
Aspect: molecular function
Evidence codes: IBA biological aspect of ancestor; IEA electronic annotation

Genes annotated directly (2):
- FBP2 (fructose-bisphosphatase 2): enables, IEA; IBA
- FBP1 (fructose-bisphosphatase 1): enables, IEA
